myeloperoxidase deficiency
Homo sapiens, GenCC gene-disease validity submissions

Identifier: MONDO:0009694

Genes (1):
- MPO (myeloperoxidase): moderate (autosomal recessive, PanelApp Australia) PMID:7904599 PMID:29262241; supportive (autosomal recessive, Orphanet) PMID:7904599
